GO term: megakaryocyte development
Species: Gallus gallus
Database: Gene Ontology annotations
Description: The process whose specific outcome is the progression of a megakaryocyte cell over time, from its formation to the mature structure. Megakaryocyte development does not include the steps involved in committing a cell to a megakaryocyte fate. A megakaryocyte is a giant cell 50 to 100 micron in diameter, with a greatly lobulated nucleus, found in the bone marrow.
Identifier: GO:0035855
Synonyms: megakaryocyte cell development
Parent terms: is a myeloid cell development; part of megakaryocyte differentiation
Aspect: biological process
Evidence codes: IEA electronic annotation; ISS sequence or structural similarity

Genes annotated directly (1):
- MED1 (mediator complex subunit 1): involved in, ISS; IEA

Genes annotated directly: involved in, IEA (5):
- GP9 (glycoprotein IX platelet)
- KIT (KIT proto-oncogene, receptor tyrosine kinase)
- PIP4K2A (phosphatidylinositol-5-phosphate 4-kinase type 2 alpha)
- SH2B3 (SH2B adaptor protein 3)
- VPS33B (VPS33B late endosome and lysosome associated)
